Organism: Xenopus laevis
Source: Alliance of Genome Resources disease annotations
Evidence codes: IEA electronic annotation

Associated genes (1):
- tpp1.L (tripeptidyl peptidase I L homeolog): implicated via orthology, IEA based on TPP1 (Hsa)

Disease: autosomal recessive spinocerebellar ataxia 7
An autosomal recessive cerebellar ataxia that is characterized by onset of progressive gait difficulties, eye movement abnormalities, and dysarthria in the first or second decade of life and that has material basis in compound heterozygous mutation in the TPP1 gene on chromosome 11p15.
Identifier: DOID:0080059
Synonyms: childhood-onset autosomal recessive slowly progressive spinocerebellar ataxia; SCAR7
Parent terms: is a autosomal recessive cerebellar ataxia
